Organism: Homo sapiens
Source: Harmonizome dataset HMDB Metabolites of Enzymes
Set type: metabolite
Association: protein-metabolite associations by manual literature curation
Measurement: association by literature curation

Genes (34):
- LPL (lipoprotein lipase)
- P4HB (prolyl 4-hydroxylase subunit beta)
- DGAT1 (diacylglycerol O-acyltransferase 1)
- LIPG (lipase G, endothelial type)
- MTTP (microsomal triglyceride transfer protein)
- APOC3 (apolipoprotein C3)
- PNPLA3 (patatin like domain 3, 1-acylglycerol-3-phosphate O-acyltransferase)
- CD36 (CD36 molecule (CD36 blood group))
- CPT1B (carnitine palmitoyltransferase 1B)
- PNLIP (pancreatic lipase)
- APOE (apolipoprotein E)
- CES1 (carboxylesterase 1)
- PNPLA4 (patatin like domain 4, phospholipase and triacylglycerol lipase)
- MOGAT1 (monoacylglycerol O-acyltransferase 1)
- APOB (apolipoprotein B)
- CEL (carboxyl ester lipase)
- CPT2 (carnitine palmitoyltransferase 2)
- CETP (cholesteryl ester transfer protein)
- LIPC (lipase C, hepatic type)
- APOA5 (apolipoprotein A5)
- SLC27A1 (solute carrier family 27 member 1)
- PNLIPRP1 (pancreatic lipase related protein 1)
- MOGAT3 (monoacylglycerol O-acyltransferase 3)
- PNLIPRP2 (pancreatic lipase related protein 2 (gene/pseudogene))
- DGAT2 (diacylglycerol O-acyltransferase 2)
- PLB1 (phospholipase B1)
- MGLL (monoglyceride lipase)
- CPT1A (carnitine palmitoyltransferase 1A)
- MOGAT2 (monoacylglycerol O-acyltransferase 2)
- LIPA (lipase A, lysosomal acid type)
- LIPE (lipase E, hormone sensitive type)
- APOA4 (apolipoprotein A4)
- LIPF (lipase F, gastric type)
- APOA1 (apolipoprotein A1)

Set: TG(20:3n6/24:1(15Z)/18:3(9Z,12Z,15Z))
Link: http://www.hmdb.ca/metabolites/HMDB53826
